Organism: Rattus norvegicus
Source: Gene Ontology annotations
Aspect: molecular function
Evidence codes: IBA biological aspect of ancestor; IEA electronic annotation; ISO sequence orthology; ISS sequence or structural similarity

Genes annotated directly (2):
- Ogdhl: enables, IEA; IBA
- Ogdh: enables, IEA; ISS; IBA; ISO

GO term: oxoglutarate dehydrogenase (succinyl-transferring) activity
Catalysis of the reaction: N(6)-[(R)-lipoyl]-L-lysyl-[dihydrolipoyllysine-residue succinyltransferase] + 2-oxoglutarate + H+ = N(6)-[(R)-S(8)-succinyldihydrolipoyl]-L-lysyl-[dihydrolipoyllysine-residue succinyltransferase] + CO2.
Identifier: GO:0004591
Synonyms: oxoglutarate dehydrogenase (lipoamide) activity
Parent terms: is a oxidoreductase activity, acting on the aldehyde or oxo group of donors, disulfide as acceptor
